Organism: Homo sapiens
Source: Harmonizome dataset NURSA Protein-Protein Interactions
Set type: interacting protein
Association: protein-protein associations by co-occurrence of proteins in complexes recovered using IP-MS
Measurement: protein complex by immuno-precipitation followed by mass spectrometry

Genes (3):
ZNF639, ZBTB2, EIF4ENIF1

Set: TARBP1
TAR (HIV-1) RNA binding protein 1. HIV-1, the causative agent of acquired immunodeficiency syndrome (AIDS), contains an RNA genome that produces a chromosomally integrated DNA during the replicative cycle. Activation of HIV-1 gene expression by the transactivator Tat is dependent on an RNA regulatory element (TAR) located downstream of the transcription initiation site. This element forms a stable stem-loop structure and can be bound by either the protein encoded by this gene or by RNA polymerase II. This protein may act to disengage RNA polymerase II from TAR during transcriptional elongation. Alternatively spliced transcripts of this gene may exist, but their full-length natures have not been determined. [provided by RefSeq, Jul 2008] (NCBI Entrez Gene Database, 6894)
Link: http://www.ncbi.nlm.nih.gov/gene/6894
